Structure: Sertoli cell
Species: Mus musculus
Database: Alliance of Genome Resources curated wild-type expression
Identifier: EMAPA:29106
Parent terms: part of seminiferous cord; part of primary sex cord; part of seminiferous tubule
Aspect: anatomical structure

Genes expressed here (201):
- 5830407P18Rik: (TS28, RNA in situ)
- Aard: (TS21, RNA in situ) PMID:17486547
- Abcc12 (ATP-binding cassette, sub-family C member 12): (TS28, RNA in situ) PMID:12801629
- Acly (ATP citrate lyase): (TS28, knock-in reporter) PMID:14662765
- Actb: (TS28, RNA in situ) PMID:29042633
- Acvr2b (activin receptor IIB): (TS28, RNA in situ) PMID:7748787
- Adam19: (TS23, immunohistochemistry) PMID:16884740; (TS27, immunohistochemistry) PMID:16884740; 1 more
- Adamts16: (TS22, RNA in situ) PMID:31748609; (TS21, RNA in situ) PMID:31748609; 1 more
- Adcy7: (TS24, RNA in situ)
- Adgrg1: (TS22, immunohistochemistry) PMID:20981830
- Aff4: (TS28, immunohistochemistry) PMID:16024815
- Aldh1a1: (TS21, RNA in situ) PMID:14595844; (TS21, RNA in situ) PMID:19618468
- Amh: (TS21, immunohistochemistry) PMID:32852840; (TS21, immunohistochemistry) PMID:41811847; 65 more
- Amhr2: (TS22, RNA in situ) PMID:9790192; (TS28, knock-in reporter) PMID:18213646
- Ano1: (TS28, RNA in situ)
- Anxa11: (TS21, immunohistochemistry) PMID:16127703
- Ar: (TS28, immunohistochemistry) PMID:35317954
- Arf6: (TS27, RNA in situ) PMID:21069828; (TS21, RNA in situ) PMID:21069828
- Arl13b: (TS21, immunohistochemistry) PMID:25224227
- Arl4a: (TS28, RNA in situ) PMID:10980193
- Atp1b2: (TS24, RNA in situ)
- Atrx (ATRX, chromatin remodeler): (TS28, immunohistochemistry) PMID:21427128; (TS25, immunohistochemistry) PMID:21427128; 2 more
- Axl: (TS28, knock-in reporter)
- Bcan: (TS24, RNA in situ)
- Bcar3: (TS20, immunohistochemistry) PMID:21654156
- Btbd18: (TS28, RT-PCR) PMID:28292424
- Cacna1h: (TS28, RNA in situ) PMID:12060068
- Catsper1au: (TS28, RNA in situ) PMID:29042633
- Cbln1: (TS24, RNA in situ); (TS22, RNA in situ)
- Cbln4: (TS24, RNA in situ); (TS22, RNA in situ)
- Ccl17: (TS24, RNA in situ)
- Ccm2: (TS22, immunohistochemistry) PMID:26386873
- Cd2ap: (TS28, immunohistochemistry) PMID:18177421
- Cd99l2: (TS28, RNA in situ) PMID:12706889
- Cdh1: (TS24, immunohistochemistry) PMID:10395010
- Cdh3: (TS26, immunohistochemistry) PMID:8955792; (TS20, immunohistochemistry) PMID:8955792
- Cdk14 (cyclin dependent kinase 14): (TS28, RNA in situ) PMID:9547506
- Cdkn1b: (TS28, immunohistochemistry) PMID:11218061
- Cdkn1c: (TS21, immunohistochemistry) PMID:11677056
- Celf1 (CUGBP, Elav-like family member 1): (TS28, immunohistochemistry) PMID:17130239; (TS28, knock-in reporter) PMID:17130239
- Chtf18: (TS28, immunohistochemistry) PMID:18250106
- Ciz1: (TS28, immunohistochemistry) PMID:22366453
- Cldn11: (TS28, immunohistochemistry) PMID:10919290
- Col2a1: (TS21, RNA in situ) PMID:12606408
- Crim1: (TS25, RNA in situ) PMID:11084657; (TS28, knock-in reporter) PMID:17106887
- Cst12: (TS25, RNA in situ) PMID:18391548
- Cst3: (TS28, RNA in situ) PMID:10707901
- Cst8: (TS25, RNA in situ) PMID:18391548
- Cst9: (TS28, RNA in situ) PMID:10707901; (TS21, immunohistochemistry) PMID:9826679; 2 more
- Cstdc1: (TS25, RNA in situ) PMID:18391548
- Cyp26b1: (TS24, immunohistochemistry) PMID:31755607
- Ddit4: (TS20, RNA in situ) PMID:22797524
- Defb19: (TS28, RNA in situ) PMID:12128228; (TS24, RNA in situ); 2 more
- Dhh: (TS20, RNA in situ); (TS28, RNA in situ) PMID:16958114; 6 more
- Dmrt1: (TS21, immunohistochemistry) PMID:21385577; (TS24, immunohistochemistry) PMID:32852840; 9 more
- Dmrt3: (TS23, RNA in situ) PMID:12609607
- Dmrtc1a (DMRT-like family C1a): (TS28, RNA in situ) PMID:16488114
- Dmrtc2: (TS28, RNA in situ) PMID:18391541
- Dnmt3a: (TS27, immunohistochemistry) PMID:15567719; (TS26, immunohistochemistry) PMID:15567719; 3 more
- Dtna: (TS24, RNA in situ)
- Efemp2: (TS28, knock-in reporter)
- Emilin3 (elastin microfibril interfacer 3): (TS24, RNA in situ)
- Eppin: (TS28, immunohistochemistry) PMID:12909348
- Esco2: (TS28, RNA in situ) PMID:20826732; (TS26, immunohistochemistry) PMID:22699483
- Etnk2: (TS21, RNA in situ) PMID:15161093
- Etv5: (TS28, immunohistochemistry) PMID:33219327
- Fgfr2 (fibroblast growth factor receptor 2): (TS21, immunohistochemistry) PMID:22496664
- Foxs1: (TS22, RNA in situ) PMID:18288644
- Fshr: (TS24, RNA in situ)
- Gaa: (TS28, RNA in situ) PMID:10233847
- Gata1: (TS28, immunohistochemistry) PMID:33219327; (TS28, immunohistochemistry) PMID:9636081
- Gata4: (TS21, immunohistochemistry) PMID:9636081; (TS21, immunohistochemistry) PMID:36233310; 20 more
- Gata6: (TS28, RNA in situ) PMID:10067876
- Gba1: (TS28, RNA in situ) PMID:11749048
- Gja1: (TS26, immunohistochemistry) PMID:11596006; (TS26, immunohistochemistry) PMID:12435353; 2 more
- Gli1: (TS28, RNA in situ) PMID:16958114; (TS27, RNA in situ) PMID:16958114
- Gli2: (TS27, RNA in situ) PMID:16958114; (TS28, RNA in situ) PMID:16958114
- Gli3: (TS27, RNA in situ) PMID:16958114; (TS28, RNA in situ) PMID:16958114
- Grn: (TS24, RNA in situ) PMID:12889069
- Gstm6: (TS21, RNA in situ) PMID:19098141
- Gtf2ird1: (TS28, knock-in reporter) PMID:17239664
- H3f3a: (TS28, knock-in reporter) PMID:10556297
- Hpgds: (TS25, RNA in situ) PMID:21887724; (TS21, RNA in situ) PMID:21887724
- Ica1: (TS28, immunohistochemistry) PMID:8603775
- Il6st: (TS22, immunohistochemistry) PMID:11599050; (TS28, immunohistochemistry) PMID:11599050
- Ilf2: (TS28, immunohistochemistry) PMID:11804788
- Inha: (TS24, RNA in situ)
- Iws1: (TS28, immunohistochemistry) PMID:30208029
- Katnal1: (TS23, immunohistochemistry) PMID:22654668; (TS28, immunohistochemistry) PMID:22654668
- Kazald1: (TS24, RNA in situ)
- Kctd13: (TS28, immunohistochemistry) PMID:36196997
- Kdr (kinase insert domain protein receptor): (TS28, knock-in reporter) PMID:20848132; (TS24, knock-in reporter) PMID:20848132; 1 more
- Kit (Kit proto-oncogene receptor tyrosine kinase): (TS28, immunohistochemistry) PMID:11599050; (TS22, immunohistochemistry) PMID:11599050
- Kitl (kit ligand): (TS28, immunohistochemistry) PMID:11599050; (TS28, RNA in situ) PMID:1811937; 1 more
- Kpna2: (TS28, RNA in situ)
- Kpna3: (TS24, immunohistochemistry) PMID:17654710; (TS22, immunohistochemistry) PMID:17654710; 2 more
- Kpna4: (TS24, immunohistochemistry) PMID:17654710; (TS28, immunohistochemistry) PMID:17654710
- Kpnb1: (TS28, immunohistochemistry) PMID:17654710
- Krt18: (TS20, immunohistochemistry) PMID:9810706; (TS28, immunohistochemistry) PMID:9810706
- Krt8 (keratin 8): (TS20, immunohistochemistry) PMID:9810706; (TS28, immunohistochemistry) PMID:9810706
- Lbx2: (TS27, RNA in situ) PMID:18304314; (TS27, RNA in situ) PMID:20820887; 3 more
- Limk1: (TS28, immunohistochemistry) PMID:16399995
- Limk2: (TS28, immunohistochemistry) PMID:16399995
- Mad2l2: (TS28, immunohistochemistry) PMID:23463509
- Mamld1: (TS20, RNA in situ) PMID:17086185; (TS22, RNA in situ) PMID:17086185
- Map3k7: (TS22, immunohistochemistry) PMID:12711537; (TS23, immunohistochemistry) PMID:12711537
- Map7 (microtubule-associated protein 7): (TS28, immunohistochemistry) PMID:9745708
- Mapk13: (TS24, RNA in situ)
- Mast4: (TS28, immunohistochemistry) PMID:33219327; (TS27, immunohistochemistry) PMID:33219327; 2 more
- Mef2a: (TS28, immunohistochemistry) PMID:24694307; (TS22, immunohistochemistry) PMID:24694307; 2 more
- Men1: (TS28, RNA in situ) PMID:9893060
- Mthfr: (TS26, immunohistochemistry) PMID:24048573; (TS28, immunohistochemistry) PMID:24048573; 1 more
- Mybl2: (TS23, RNA in situ) PMID:8808690
- Myo10: (TS28, RNA in situ) PMID:10799329
- Myo7a: (TS26, immunohistochemistry) PMID:9278160
- Ncoa4: (TS28, immunohistochemistry) PMID:20354146
- Neat1: (TS28, RNA in situ) PMID:31299635
- Nol6: (TS28, immunohistochemistry) PMID:11895476
- Nono: (TS28, immunohistochemistry) PMID:31299635
- Nr0b1: (TS20, RNA in situ) PMID:9121493
- Nr5a1: (TS20, immunohistochemistry) PMID:32020708; (TS20, immunohistochemistry) PMID:10654601; 15 more
- Nrbp2 (nuclear receptor binding protein 2): (TS22, RNA in situ); (TS24, RNA in situ)
- Ogn: (TS22, RNA in situ)
- Pabpc1: (TS28, immunohistochemistry) PMID:30302808
- Pdcd10: (TS25, immunohistochemistry) PMID:26386873; (TS22, immunohistochemistry) PMID:26386873; 1 more
- Pecam1: (TS26, immunohistochemistry) PMID:21385577
- Phf6: (TS28, immunohistochemistry) PMID:17698420
- Pias1: (TS21, immunohistochemistry) PMID:17440973
- Piwil2: (TS21, RNA in situ) PMID:19114715
- Pkd2: (TS28, immunohistochemistry) PMID:10409293
- Ppp1r11: (TS28, immunohistochemistry) PMID:17342733
- Ppp1r3c: (TS20, immunohistochemistry) PMID:41811847; (TS21, immunohistochemistry) PMID:41811847
- Prdm4 (PR domain containing 4): (TS28, RNA in situ) PMID:23918801
- Prnd: (TS28, immunohistochemistry) PMID:32895288
- Prnp: (TS28, RNA in situ)
- Prokr2: (TS22, RNA in situ)
- Psap: (TS28, RNA in situ) PMID:7992842
- Pspc1: (TS28, immunohistochemistry) PMID:31299635
- Ptgds: (TS20, RNA in situ) PMID:11874911; (TS21, RNA in situ) PMID:11874911
- Ptprv: (TS28, knock-in reporter) PMID:15042706
- Rai14: (TS28, immunohistochemistry) PMID:11042181
- Rfx1: (TS28, immunohistochemistry) PMID:27228460; (TS20, immunohistochemistry) PMID:27228460; 2 more
- Rif1: (TS28, immunohistochemistry) PMID:15042697; (TS27, immunohistochemistry) PMID:15042697; 1 more
- Ror2: (TS26, immunohistochemistry) PMID:24753105; (TS26, RNA in situ) PMID:24753105
- Rpusd4 (RNA pseudouridylate synthase domain containing 4): (TS28, RNA in situ)
- Rras2: (TS28, knock-in reporter) PMID:22535521
- Scara5: (TS28, RNA in situ) PMID:16245330; (TS20, RNA in situ) PMID:16245330; 1 more
- Scpep1: (TS28, immunohistochemistry) PMID:16461364
- Scx: (TS26, RNA in situ) PMID:17497702
- Sdc4: (TS24, RNA in situ)
- Serpine2: (TS21, RNA in situ) PMID:10888606
- Setdb2: (TS28, RNA in situ) PMID:20826732
- Sfpq: (TS28, immunohistochemistry) PMID:31299635
- Sh3gl1: (TS28, RNA in situ) PMID:10816441
- Slc16a4: (TS21, immunohistochemistry) PMID:41811847
- Smad1 (SMAD family member 1): (TS25, RNA in situ) PMID:9566949
- Smad2: (TS25, RNA in situ) PMID:9566949
- Smad4: (TS28, immunohistochemistry) PMID:27265621
- Smarca5 (SNF2 related chromatin remodeling ATPase 5): (TS28, RNA in situ) PMID:11359880
- Snrpb: (TS23, immunohistochemistry) PMID:7736591
- Socs2: (TS24, RNA in situ)
- Socs7: (TS28, RNA in situ) PMID:15494444
- Sox15: (TS21, RNA in situ) PMID:12915303; (TS21, immunohistochemistry) PMID:12915303
- Sox30: (TS28, immunohistochemistry) PMID:24810894
- Sox8: (TS22, immunohistochemistry) PMID:16877546; (TS21, immunohistochemistry) PMID:16877546; 1 more
- Sox9: (TS20, immunohistochemistry) PMID:32020708; (TS20, immunohistochemistry) PMID:41811847; 83 more
- Spata6: (TS28, RNA in situ) PMID:12771232
- Spock2: (TS24, RNA in situ)
- Sry: (TS20, immunohistochemistry) PMID:15789443; (TS20, immunohistochemistry) PMID:41811847
- Stat3: (TS28, immunohistochemistry) PMID:15749075; (TS27, immunohistochemistry) PMID:15749075
- Stk10: (TS21, RNA in situ) PMID:8956278
- Stk17b: (TS28, RNA in situ) PMID:16517594
- Stra6: (TS28, immunohistochemistry) PMID:9203140
- Sufu: (TS27, immunohistochemistry) PMID:16958114; (TS27, RNA in situ) PMID:16958114; 2 more
- Sun2: (TS28, immunohistochemistry) PMID:19509342
- Suv39h2 (suppressor of variegation 3-9 2): (TS28, RNA in situ) PMID:11094092
- Tardbp: (TS28, knock-in reporter) PMID:20040602
- Tcf21: (TS28, RNA in situ) PMID:11287187
- Tes: (TS28, RT-PCR) PMID:15546883
- Tesc: (TS22, immunohistochemistry) PMID:19345287
- Tex19.2: (TS26, RNA in situ) PMID:22447323; (TS27, RNA in situ) PMID:22447323; 1 more
- Tex9: (TS28, RNA in situ) PMID:9388464
- Tfcp2: (TS22, immunohistochemistry) PMID:27612612
- Tgfbr3: (TS27, immunohistochemistry) PMID:18236212; (TS28, immunohistochemistry) PMID:18236212
- Tial1: (TS22, immunohistochemistry) PMID:9482885
- Timp2: (TS28, RNA in situ) PMID:16985004
- Tmem184a: (TS27, immunohistochemistry) PMID:18321981; (TS22, RNA in situ); 8 more
- Trim24: (TS28, immunohistochemistry) PMID:10525195
- Tspo: (TS22, immunohistochemistry) PMID:24040265; (TS27, immunohistochemistry) PMID:24040265; 2 more
- Tsx: (TS28, immunohistochemistry) PMID:19114715; (TS28, immunohistochemistry) PMID:12062093
- Tubb3: (TS28, immunohistochemistry) PMID:22654668
- Uba6: (TS28, immunohistochemistry) PMID:20826732; (TS28, RNA in situ) PMID:20826732
- Unc13b: (TS24, RNA in situ); (TS22, RNA in situ)
- Usp9x: (TS28, immunohistochemistry) PMID:14516667
- Vdac1: (TS28, immunohistochemistry) PMID:24040265
- Vim: (TS28, immunohistochemistry) PMID:23499552
- Vnn1: (TS24, immunohistochemistry) PMID:15590666; (TS21, RNA in situ) PMID:10888606; 2 more
- Wdr5: (TS21, immunohistochemistry) PMID:22523547; (TS20, immunohistochemistry) PMID:22523547
- Wsb2: (TS21, RNA in situ) PMID:17504919; (TS21, immunohistochemistry) PMID:17504919; 4 more
- Wt1: (TS23, immunohistochemistry) PMID:16877546; (TS23, immunohistochemistry) PMID:7736591; 16 more
- Yy1: (TS28, immunohistochemistry) PMID:27612612; (TS22, immunohistochemistry) PMID:27612612
